Relations of Homo sapiens ANGPTL8 in curated interaction databases, through Pathway Commons

ANGPTL8 interacts with ACTA1 (BioGRID) [PMID 33961781]; ACTA2 (BioGRID) [PMID 33961781]; ACTBL2 (BioGRID) [PMID 33961781]; ANGPTL3 (IntAct) [PMID 23150577]; CHRDL2 (BioGRID) [PMID 33961781]; IKBKB (BioGRID) [PMID 29255244]; IKBKG (BioGRID) [PMID 29255244]; RCHY1 (IntAct/BioGRID) [PMID 21988832]; RIPK1 (BioGRID) [PMID 29255244]; SQSTM1 (BioGRID) [PMID 29255244].